# ZNF667 (zinc finger protein 667)

Organism: Homo sapiens
Source: ChEA3 tissue library, innate immunity
Content: genes co-expressed with the factor in samples of this tissue

Co-expressed genes (300):
TRMT9B, FAM227A, RNFT2, KCNJ6, CPT1C, ZBTB8A, MCF2L2, TLCD2, ZNF793, ZNF8, ATP10B, GPALPP1, CACNA1A, ZNF829, SPIRE2, ZNF891, RILPL1, PCDHA4, SYT14, DNAL1, IFT22, ZBTB8B, INTU, GABBR2, RPGRIP1L,
CCDC90B, ZNF568, CDKL5, YIPF4, RP11-111M22.2, KCNH5, TNRC6B, CCDC180, MBD5, EFHC1, SMAD2, CNKSR3, PLEKHH2, PGM5P2, PAAF1, ZNF471, SCAI, ZNF26, CCDC30, TFDP2, DDX25, WDR31, RUFY2, ZSCAN30, LINC02210,
GTF2IRD2B, FLRT2, PTPN14, CFAP54, ZNF37BP, ZC3H8, ZNF397, NEK5, TMTC3, ZNF605, DPPA4, SLC71A3P, LCLAT1, ASB3, MYO15A, TMEM67, FGF13, RPS6KA5, DISP2, RIMS2, RBMS3, RIC3, CFAP92, SVOP, KPNA5,
ARHGEF12, SAG, CSMD3, TTC19, INPP5F, TTPAL, METTL21A, SLC29A4, ZNF445, ZNF347, CYB5R5, TFAP4, ZNF585B, PLA2R1, LLNLF-187D8.1, FAM228B, TACC2, GJC1, SPINK9, ZNF442, CMB9-22P13.1, RIC8B, MIPOL1, PLCE1, SCRG1,
ZNF527, DNAH2, GAD2, GHR, NAP1L6P, AC073065.3, GRM2, ACVR2B, FBXL18, NME7, SLC35A3, DNASE1, ZNF835, DNMT3A, GPLD1, CA5A, NOS1, TMEM45A, AC074141.3, C3orf70, TCF23, GSDMB, CSTPP1, FAM221A, ODF2L,
ASTN2, NOPCHAP1, GTF2IRD2, RPAP2, C12orf76, SAMD5, SLC25A16, HUNK, FUT2, RP11-578F21.4, TYRO3, ORC4, FAM161A, AC008914.1, C17orf75, SHROOM4, GPR137C, RAD52, FTO, CHST6, PLEKHA6, TBC1D8B, PLPP2, TMPRSS4, PEX26,
EFNA5, B3GALT5, CFAP221, PDE4C, ADAMTSL3, ZNF665, ZNF462, SLC35G5, USP49, ZNF850, PKD1L2, PRPF38B, GSTO2, SEPTIN7P2, MYLK3, MANSC1, ZNF677, NCAM1, CSPG4P12, PIAS2, GCNT3, FAM107A, CRPPA, MORN3, ZNF431,
CYP3A5, PCDHB1, ZDHHC15, LRCH3, SRRM4, FBXL2, CA14, FSIP2, CFAP69, MGAT4C, PPIAL4G, ZNF264, DEPDC4, SYT5, KLK2, C2orf81, NPFFR1, MAB21L3, KIAA1328, PTGR2, AGO3, ZNF774, HNRNPA1P54, GABPB2, OPHN1,
PRDM16, PROX1, CIBAR1P2, XPNPEP3, FAM90A11, BTBD9, RAPGEF4, XKR4, NRN1, HLA-V, LSAMP, STK33, ALG9, SPMIP5, KIR3DX1, TSHZ2, LRIG2, CHST12, POU2AF1, ZNF426, ERCC4, PRDM5, PGPEP1, EFCAB11, FGF12,
AARD, NEDD4, RP11-484L7.1, KLK11, NAV3, ZNF280B, GYG2P1, ZNF529, CYP4F8, KIF6, MS4A2, MIGA1, TOGARAM2, WDR93, DPY19L3, KLRD1, ARHGAP28, RP11-307A17.2, ZNF70, CEP41, RP5-994D16.11, PDE10A, CTC-559E9.12, ZNF320, WTIP,
C4orf36, EML6, RYR3, SRGAP1, SLC7A14, FRK, RBFOX3, MORN1, CROCCP3, TNR, TBC1D32, SULT1B1, WFDC1, BMPR1B, ZNF540, ARHGEF10, OPRD1, SLC35D4, ZNF519, GARNL3, GABRG3, AC008132.13, SREK1, CACNB2, HECW1,
METTL6, AS3MT, CATSPERG, ZNF493, VN2R3P, PGBD4, RP11-19P22.2, TMEM68, C15orf40, RASEF, CSMD1, AFG2A, BMPR1A, EFCAB12, CNKSR2, CDH8, PRKAR2A, TMEM78, REXO1L1P, B3GALT1, ZNF714, CNOT7, CLDN4, SLC4A8, MUCL3
